Organism: Homo sapiens
Source: Rat Genome Database disease ontology annotations
Evidence codes: IAGP association of genotype and phenotype

Genes annotated directly (2):
- LRP2 (LDL receptor related protein 2): IAGP from ClinVar PMID:25741868
- TRAF7 (TNF receptor associated factor 7): IAGP from ClinVar; IAGP from OMIM; IAGP from ClinVar PMID:25741868; 1 more

Disease: Cardiac, Facial, and Digital Anomalies with Developmental Delay
Identifier: DOID:9002555
Synonyms: CAFDADD; TRAF7-ASSOCIATED HEART DEFECT-DIGITAL ANOMALIES-FACIAL DYSMORPHISM-MOTOR AND SPEECH DELAY SYNDROME; TRAF7-RELATED CONDITION; TRAF7-RELATED DEVELOPMENTAL DELAY, CONGENITAL ANOMALIES, AND DYSMORPHIC FEATURES; TRAF7-RELATED DISORDER; TRAF7-RELATED SYNDROME
Parent terms: is a Multiple Abnormalities
